Gene set: AIYL(WBbt:0003963)
Species: Caenorhabditis elegans
Database: WormEnrichr library Anatomic Associations WormBase 2018
Set type: genes associated with an anatomical structure

Genes (86):
abi-1, acr-14, aho-3, atg-2, atg-9, B0207.7, bus-18, C16B8.4, cam-1, ceh-10, ceh-23, cho-1, chts-1, ckr-2, cnb-1, coel-1, daf-16, des-2, dkf-2, dmsr-1, dop-5, drn-1, efn-2, F16C3.1, F54E4.4,
fax-1, flp-1, flp-18, frpr-18, gar-2, gcy-1, glc-3, grk-2, hen-1, hlh-16, inx-1, inx-18, inx-19, inx-7, jnk-1, kal-1, kin-29, lat-1, ldb-1, lgc-27, lgc-35, lgc-38, lgc-46, lin-11, lin-14,
mgl-1, mig-10, mod-1, ncs-1, ncx-1, nhx-1, nlg-1, nlp-15, npr-11, npr-14, npr-35, nssp-64, octr-1, pkc-1, pll-1, R10H10.4, ser-2, siah-1, skn-1, snb-1, sra-11, T19C4.5, tax-6, tex-2, top-1,
tpst-1, trx-2, ttx-3, txt-19, unc-17, unc-47, unc-9, vab-2, wrk-1, Y40C5A.4, ZK757.1
